Transcription factor: EVX2 (even-skipped homeobox 2)
Species: Homo sapiens
Database: ChEA3 tissue library, osteoblast
Content: genes co-expressed with the factor in samples of this tissue

Co-expressed genes (300):
PCDH8P1, RP11-457D20.2, KRT18P3, CEACAMP1, CT47A12, NKX6-2, PRB4, HOXC12, RP4-725G10.3, SPRY1, MED15P8, PAX3, RASA4CP, NF1P8, RP11-329A14.1, OLAH, HIF3A, ENPP7, XPC, AC073310.4, RP11-106M7.4, RP11-347C12.8, NIPAL4, RP11-220D10.1, SLC5A2,
TPSG1, RP5-875O13.6, SNX18P4, TRIM56, HECW1, MAGEL2, MIA, POM121L8P, RP11-366M4.17, SAP18P2, CDX1, RP11-15E1.6, CTD-3051L14.13, OBSCN, AC098831.4, FBN2, ZNF444, TFAP2B, GGT3P, SH2D1A, CHKB-CPT1B, SFT2D3, HCG4P3, ECEL1P2, CHST2,
RP11-578F21.10, KRT8P48, WDR72, HERC2P11, DOC2A, PRSS59P, OR1B1, GPR139, SFRP2, SOX12, PVRIG2P, RPS2P7, RP11-96J15.1, BBC3, BCRP3, CEBPB, RP11-89B16.2, STRA6, YBX3P1, ADGRA2, KRTAP5-3, SOCS1, PRKG2, CTD-2571E19.3, JAK3,
RP11-419C19.1, TTTY25P, DAB1, MARCHF10, OR5B12, ANO4, SPNS3, DRD3, RASSF4, CTD-2509G16.3, RP3-477O4.5, TLR9, GRTP1, MYLKP1, REG3G, RP11-710M11.1, RPS4Y2, E2F6P4, PKD1L2, IRF2BPL, APBA3, BNIP3P9, EGLN1P1, FOXB2, CHST7,
RP11-250H24.6, AVIL, AADACL4, ALOX15, INSL3, CICP27, MAP2K7, SH3BP2, GPR26, ELF3, DCAF8L2, RAB1C, CDC27P2, IRS2, AC234582.2, DLG4, ADRA1B, SIX5, SLC38A9, KCNQ3, FAR2P4, COL7A1, PCDHA6, SLC7A5P2, ARHGEF25,
TOP3BP1, TBPL2, RGMA, GYPC, TNFSF12, CNNM1, CTB-23I7.3, BRINP2, GLRA4, NYNRIN, AC104131.1, PLEKHH3, DNASE1, POM121L1P, ADAD2, CPT1C, METTL24, RP1-4G17.5, RPL36A-HNRNPH2, SORBS1, OR7E4P, RP11-754I20.3, PSPN, RIPOR3, SUMO2P6,
RASL11B, CRABP1, RRAS, RP11-321E2.6, KRT18P6, C1QTNF7, APCDD1, ADM, ADH1B, BHLHE22, DPT, BAX, ARID3A, SLC25A51P1, AEBP1, SSPOP, BBS5, AC114755.3, RASGRP2, ISL2, TRIM6-TRIM34, KRTAP13-3, IRAK3, RP11-190G13.4, TYMP,
CLDN7, PEX11A, GRIA1, KRT38, SOD3, CFAP126, HS6ST1P1, TCIM, GRAPL, ALDH1A1, CHRDL1, REXO1L2P, OSR2, ZNF519P3, RP11-187C18.4, DCLRE1CP1, ST6GAL2, MASP1, AC008132.13, IL32, RGL3, FAM166AP9, FAM181A, OR11G1P, RP4-552O12.1,
AC003002.4, OR4C46, OR2T7, DAPK2, FZD2, SOD2, RP11-738O11.13, RP5-1056L3.3, TLE1, TMEM114, SALL1, RPL36P2, CHN1, ROM1, DGAT2, MTCO1P47, RPS15AP32, PARP4P2, GPR25, CHD3, PTK2B, EPHB6, CAMP, LAMP3, ADARB2,
TNFSF14, DKK1, SULT1C4, MIR1915HG, CFLAR, RP11-78F17.3, OR6V1, SIM1, ASTN1, ZBTB16, CD79B, AL022344.2, GPAA1P2, OPRL1, IRX1P1, VN1R6P, CD7, CEBPD, AC016908.1, ADIPOR1P2, ANKRD26P3, CRYGEP, CTC-344H19.6, CTC-394G3.2, CTD-2026D23.1,
HNRNPH3P1, MTND6P25, OR1D2, OR2AJ1, OR4F14P, OR5D13, OR7A11P, OR7E85P, OR7H1P, OR8B12, RP11-197P3.1, RP11-307N16.7, RP11-758H6.1, RP11-796L2.1, RP4-775D17.1, SDHDP1, VN1R96P, XXBAC-BPG118E17.10, CTF1, GPRC5B, OR4D8P, SLC25A5P9, COL6A5, OR7D4, TWIST1,
GP1BB, TWIST2, RAX, TMEM25, RP11-1223D19.5, SEMA4D, PCDHA5, DNM1, KNCN, SKIDA1, CIMAP1B, PRIMA1, SHOX2, PLEKHA6, TBX4, MAOA, SFRP1, WBP1, RP11-182J1.14, OR6N1, SAA2-SAA4, RP11-192H23.4, HOMEZ, SINHCAFP1, TAS2R41
